Gene list: ENPP3
Organism: Homo sapiens
Source: Harmonizome dataset KEA Substrates of Kinases
Set type: kinase
Association: substrate-kinase associations from low-throughput or high-throughput phosphoproteomics data
Measurement: association by data aggregation
ectonucleotide pyrophosphatase/phosphodiesterase 3. The protein encoded by this gene belongs to a series of ectoenzymes that are involved in hydrolysis of extracellular nucleotides. These ectoenzymes possess ATPase and ATP pyrophosphatase activities and are type II transmembrane proteins. Expression of the related rat mRNA has been found in a subset of immature glial cells and in the alimentary tract. The corresponding rat protein has been detected in the pancreas, small intestine, colon, and liver. The human mRNA is expressed in glioma cells, prostate, and uterus. Expression of the human protein has been detected in uterus, basophils, and mast cells. [provided by RefSeq, Jul 2008] (NCBI Entrez Gene Database, 5169)
Link: http://www.ncbi.nlm.nih.gov/gene/5169

Genes (1):
- ENPP3 (ectonucleotide pyrophosphatase/phosphodiesterase 3)
